Disease: portal hypertension
Species: Rattus norvegicus
Database: Rat Genome Database disease ontology annotations
Description: Abnormal increase of resistance to blood flow within the hepatic PORTAL SYSTEM, frequently seen in LIVER CIRRHOSIS and conditions with obstruction of the PORTAL VEIN.
Identifier: DOID:10762
Synonyms: Cruveilhier Baumgarten Syndrome; NCPH
Parent terms: is a hepatic vascular disease
Child terms with annotated genes: esophageal varix (4); Noncirrhotic Portal Hypertension 1 (1); Banti's Syndrome (4); Noncirrhotic Portal Hypertension 2 (1)
Evidence codes: IDA direct assay; IEP expression pattern; IMP mutant phenotype; ISO sequence orthology

Genes annotated directly (54):
- Dcdc2a (doublecortin domain containing 2a): ISO from ClinVar PMID:25557784
- Cx3cl1 (C-X3-C motif chemokine ligand 1): IEP PMID:21347560
- Cpeb4 (cytoplasmic polyadenylation element binding protein 4): ISO PMID:26627607 | treatment, ISO PMID:26627607
- Ccl2 (C-C motif chemokine ligand 2): ISO PMID:17161183
- Cpeb1 (cytoplasmic polyadenylation element binding protein 1): IEP PMID:26627607 | treatment, ISO PMID:26627607
- Il1b (interleukin 1 beta): IEP PMID:15951934
- Nr1d1 (nuclear receptor subfamily 1, group D, member 1): treatment, IEP PMID:24497272
- Hspb1 (heat shock protein family B (small) member 1): ISO from ClinVar PMID:12372593
- Cx3cr1 (C-X3-C motif chemokine receptor 1): IEP PMID:21347560
- Ednrb (endothelin receptor type B): IMP PMID:17214938
- Dguok (deoxyguanosine kinase): ISO from CTD
- Tjp2 (tight junction protein 2): ISO from ClinVar PMID:25741868
- Alox5 (arachidonate 5-lipoxygenase): IDA PMID:11832453
- Hsp90aa1 (heat shock protein 90 alpha family class A member 1): IEP PMID:19383083
- Prl (prolactin): IDA PMID:17119344
- Tnfrsf13b (TNF receptor superfamily member 13B): ISO from ClinVar PMID:16007086
- Bdkrb2 (bradykinin receptor B2): IMP PMID:19950773
- Mapk1 (mitogen activated protein kinase 1): IDA PMID:11259371
- Ddc (dopa decarboxylase): IEP PMID:18457899
- Nos3 (nitric oxide synthase 3): IDA PMID:16142243; IEP PMID:10889169; ISO from CTD PMID:18070013 | treatment, IEP PMID:29263339
- Mtor (mechanistic target of rapamycin kinase): treatment, IMP PMID:24404143
- Dusp1 (dual specificity phosphatase 1): IEP PMID:11679970; IEP PMID:11758828
- Gch1 (GTP cyclohydrolase 1): treatment, IEP PMID:35004731
- Grk2 (G protein-coupled receptor kinase 2): IEP PMID:16142243 | treatment, IEP PMID:25469036
- Tnf (tumor necrosis factor): IEP PMID:9198288; IEP PMID:9834372 | treatment, IMP PMID:10070045; IMP PMID:7875478; IMP PMID:9537427
- Ren (renin): ISO PMID:12854169
- Hmox1 (heme oxygenase 1): IDA PMID:16830363
- Th (tyrosine hydroxylase): IEP PMID:19968782
- Avpr1a (arginine vasopressin receptor 1A): ISO PMID:12641544
- Nos1 (nitric oxide synthase 1): treatment, IDA PMID:10727442
- Xdh (xanthine dehydrogenase): IEP PMID:10562591
- Pten (phosphatase and tensin homolog): IDA PMID:14525948
- Tmem67 (transmembrane protein 67): ISO PMID:29112083
- Serpinf1 (serpin family F member 1): IEP PMID:22024088
- Edn1 (endothelin 1): IDA PMID:17214938
- Ednra (endothelin receptor type A): IMP PMID:17214938
- Ngfr (nerve growth factor receptor): IEP PMID:22292477
- Arrb2 (arrestin, beta 2): ISO PMID:24337852 | treatment, IEP PMID:24719556
- Jak2 (Janus kinase 2): severity, IMP PMID:26385087
- Pik3r1 (phosphoinositide-3-kinase regulatory subunit 1): IDA PMID:11826414
- Fgfr2 (fibroblast growth factor receptor 2): IEP PMID:8644008
- Ptgs2 (prostaglandin-endoperoxide synthase 2): IMP PMID:17876871
- Dbh (dopamine beta-hydroxylase): IEP PMID:19968782
- Smpd1 (sphingomyelin phosphodiesterase 1): ISO from ClinVar PMID:1618760
- F5 (coagulation factor V): IEP PMID:2777210
- Nr1h4 (nuclear receptor subfamily 1, group H, member 4): treatment, IMP PMID:19418582
- Adm (adrenomedullin): ISO PMID:15086360
- Vash1 (vasohibin 1): disease progression, IEP PMID:24390792 | treatment, ISO PMID:24390792
- Avp (arginine vasopressin): IMP PMID:18987488; ISO from CTD PMID:6696534
- Angpt2 (angiopoietin 2): IDA PMID:19070926
- Prkcd (protein kinase C, delta): ISO PMID:17659678
- Pkd1 (polycystin 1, transient receptor potential channel interacting): ISO from ClinVar
- Timp2 (TIMP metallopeptidase inhibitor 2): IMP PMID:17351970
- Vegfa (vascular endothelial growth factor A): IEP PMID:26627607; ISO from CTD PMID:18416461

Further genes annotated to more specific terms (8):
- Ace (angiotensin I converting enzyme)
- Sst (somatostatin)
- Jag1 (jagged canonical Notch ligand 1)
- Gimap5 (GTPase, IMAP family member 5)
- Mthfr (methylenetetrahydrofolate reductase)
- Serpine1 (serpin family E member 1)
- Itgb3 (integrin subunit beta 3)
- Alb (albumin)
